Phenotype: resistance to chemicals: normal (caspofungin)
Species: Candida albicans SC5314
Database: Candida Genome Database phenotype annotations
Parent terms: is a resistance to chemicals: normal

Genes whose perturbation gives this phenotype (5):
- CAS5 (Cas5p): reduction of function, heterozygous diploid, classical genetics PMID:28894103
- SDD3: null, homozygous diploid, classical genetics PMID:39688394
- SET1 (histone methyltransferase): null, homozygous diploid, classical genetics PMID:16629671
- SSB1 (Hsp70 family ATPase): reduction of function, homozygous diploid, classical genetics PMID:39908105
- TAC1 (Tac1p): null, homozygous diploid, classical genetics PMID:15590837
